hsa-miR-708-5p
Homo sapiens, ENCORI (starBase), predicted sites supported by Argonaute CLIP-seq

Targets (1473):
AAGAB AAK1 ABAT ABCA2 ABCC5 ABCG1 ABHD2 ABI2 ABL2 AC011511.4 AC015813.2 AC068946.2 AC069288.1 AC093323.1 AC124312.1 AC132217.2 AC139530.2 ACAT1 ACHE ACP2 ACSL6 ACTB ACTN4 ACTR1B ACVR2A
ACVR2B ADAM11 ADAM9 ADAP1 ADAR ADAT2 ADCY2 ADCY6 ADD2 ADGRF5 ADGRG1 ADGRL1 ADGRL2 ADH5 ADSS2 AFAP1 AFF4 AGAP3 AGFG2 AGMAT AGO1 AHNAK AK2 AK4 AKAP13
AKT2 AL049844.1 ALDH1A2 ALDH3A2 ALG8 ALKBH5 ALPL ALPP AMER1 AMER2 AMMECR1 AMMECR1L AMOTL2 AMPD2 ANK3 ANKRD52 ANKS6 ANO10 ANP32A AP1G1 AP2B1 AP2M1 AP3M1 AP5M1 APC
APEX2 APLN APLP2 APMAP APOA2 APOBEC3C APPBP2 ARCN1 ARF3 ARF5 ARF6 ARFGAP3 ARFRP1 ARHGAP1 ARHGAP17 ARHGAP35 ARHGAP44 ARHGAP5 ARID1B ARID2 ARIH1 ARL2 ARL6IP6 ARMC6 ARNT2
ARPP19 ARSJ ASB1 ASCC3 ASPNAT ATAD2B ATCAY ATF7 ATG101 ATG12 ATG16L1 ATG9A ATN1 ATP11A ATP11B ATP1B2 ATP2B1 ATP2B4 ATP6V0D1 ATP6V0E1 ATP6V1A ATP7B ATP8A1 ATP9A ATPAF1
ATRX ATXN1 ATXN1L ATXN2L AXIN2 B4GALT3 BAG1 BAHD1 BAIAP2L1 BAZ1B BAZ2A BBC3 BBS10 BBX BCAM BCL2L1 BCL2L11 BCL2L13 BCL2L2-PABPN1 BCL7A BCL9 BCL9L BDKRB2 BECN1 BEND3
BHLHE40 BICD1 BICD2 BIRC5 BLMH BLOC1S3 BLOC1S5-TXNDC5 BLTP3A BPNT2 BRD3 BRD4 BRPF3 BSCL2 BSDC1 BSN BTG1 BTG2 BTLA C18orf54 C19orf25 C1orf226 C1QTNF5 C1RL C2CD3 C6orf89
C9orf78 CA13 CABLES2 CACFD1 CALCOCO2 CALD1 CALHM2 CALR CAMK2G CAMK2N1 CAMKK2 CAMTA2 CAND1 CANT1 CARD10 CARHSP1 CASC3 CASKIN2 CASP2 CASQ2 CAVIN1 CBFA2T3 CBFB CBL CBLN2
CBX2 CBX5 CBX6 CBX7 CCDC117 CCDC12 CCDC25 CCDC50 CCDC6 CCDC71L CCDC88A CCDC88C CCL22 CCL7 CCND2 CCND3 CCSAP CD276 CD2AP CD2BP2 CD34 CD44 CD47 CD48 CD59
CD80 CD99L2 CDC25B CDC34 CDC37 CDC42EP2 CDC42EP4 CDC42SE1 CDCA7 CDCA7L CDCP1 CDH5 CDIP1 CDK18 CDK5R1 CDKN1A CDON CEBPA CEBPG CELSR1 CELSR2 CEMIP CENPF CENPN CENPV
CEP170B CERK CHD3 CHD5 CHDH CHERP CHKA CHLSN CHM CHMP1A CHP1 CHRAC1 CHST14 CHST3 CHTF8 CIAO2B CIAPIN1 CIC CINP CIT CLDN1 CLDN5 CLIP3 CLMB CLN6
CLN8 CLNS1A CLPTM1 CLSTN3 CLU CMIP CMTM3 CMTM4 CMTM7 CNEP1R1 CNIH2 CNKSR3 CNPPD1 CNTFR CNTNAP1 COASY COL1A1 COL3A1 COL6A1 COL6A2 COMT COP1 COPRS CORO1C COX5B
CPD CPLX1 CPNE1 CPSF2 CPSF7 CRB2 CREB1 CREB3 CREB3L2 CRIM1 CROT CSDE1 CSNK1E CSNK2A1 CSRNP1 CSRP1 CTDSP2 CTDSPL CTH CTNNA1 CTNNB1 CTPS1 CTSZ CTTN CUL4B
CUX1 CXCL12 CYB561D1 CYTH1 CYTH2 DAZAP1 DBN1 DCAF10 DCAF7 DCAKD DCHS1 DCTD DCTN1 DDA1 DDAH1 DDIT4 DDX21 DDX28 DDX5 DDX54 DDX56 DEDD DENND5B DERL1 DERPC
DHX40 DIAPH1 DIDO1 DKK3 DLC1 DLG5 DLL4 DNAAF5 DNAJA3 DNAJC3 DNAJC7 DNMT3A DNTTIP1 DNTTIP2 DOCK9 DPP3 DPP4 DPYSL2 DRG2 DTD2 DTX3L DUSP3 DVL1 DVL2 DYRK1A
E2F2 E2F4 EAF1 EDA EDA2R EDARADD EDC3 EDEM1 EEIG1 EFCAB14 EFHD2 EFNB1 EFNB3 EFTUD2 EGFR EGLN2 EGR3 EHD1 EHD2 EHF EI24 EIF2AK1 EIF3J EIF4A1 EIF4B
EIF4EBP2 EIF4H EIF6 EMC10 EMC4 EMILIN2 EMP1 EN2 ENAH ENGASE ENSA ENTPD2 ENY2 EP400 EPDR1 EPHA5 EPM2AIP1 ERBB4 ERBIN ERC1 ERF ERG28 ERGIC1 ERO1A ESPL1
ESYT1 ETF1 EVC EXO5 FAAP100 FAF1 FAF2 FAM168B FAM193B FAM20B FAM217B FAM234A FAM53B FAM53C FAM91A1 FANCC FANCE FARSA FBN2 FBXL18 FBXL19 FBXO45 FBXW5 FCHSD2 FECH
FGF1 FGFR1 FHIP2A FKBP10 FLCN FLNB FLOT2 FLT1 FLT4 FMNL2 FMNL3 FNBP1L FOXD1 FOXF1 FOXJ2 FOXJ3 FOXK1 FOXK2 FOXN3 FOXO1 FOXP4 FOXRED2 FRAT2 FRMD4B FRS2
FSCN1 FSTL3 FZD1 FZD8 G3BP1 G3BP2 GALNT2 GALNT4 GANAB GAS1 GAS2L1 GAS6 GATAD2A GATD1 GCHFR GDPD5 GET4 GFI1 GFOD2 GGA2 GGA3 GGCT GIGYF1 GIMAP8 GIT1
GIT2 GLCCI1 GLCE GLIS3 GLS GLYR1 GNA12 GNG12 GNPNAT1 GOLGA1 GOLPH3L GON4L GORASP2 GOSR1 GOSR2 GPATCH4 GPC1 GPCPD1 GPRC5A GRAMD1A GRB10 GRB2 GRIA4 GRIN3A GRK2
GRK6 GSK3A GSK3B GTF3C4 GTPBP1 H3-3B HACD2 HACE1 HADHB HAPSTR1 HARS1 HAUS5 HBP1 HDAC1 HDAC3 HDGF HDLBP HECA HEG1 HHIPL1 HIC2 HIF1A HIF1AN HINFP HIPK1
HIPK2 HK2 HLA-DRB5 HM13 HMG20A HMGA1 HMGA2 HMGB2 HMGCS1 HNRNPC HNRNPD HNRNPK HNRNPUL2-BSCL2 HOXA3 HOXB2 HOXB9 HOXC10 HOXC13 HOXC6 HOXC8 HS2ST1 HUWE1 HYCC1 HYOU1 IARS1
IBA57 ICMT ID1 IDH3G IDI1 IFNLR1 IGF1R IGF2 IGF2BP1 IGF2BP3 IGFBP1 IGFBP2 IGFBP3 IKZF4 IL17RE IMP3 IMPACT IMPDH1 INF2 INPP5D INTS15 IP6K1 IP6K2 IPO5 IPO8
IPO9 IPPK IQGAP1 IQSEC2 IRF2BPL IRF4 IST1 ITGA5 ITGA6 ITGB3 ITGB8 ITIH5 ITPRIPL2 IVD JADE3 JAGN1 JAK1 JAM3 JKAMP JMJD1C JMJD4 JRK KAT6A KCNC4 KCNT2
KCTD5 KDM2A KDM4A KDM5B KDM5C KDM6B KHNYN KIAA0232 KIAA0825 KIAA1191 KIF1A KIF1B KIF3C KIF5A KLC2 KLF7 KLF9 KLHDC3 KLHL21 KLHL36 KMT2A KMT2C KPNB1 KREMEN1 KRI1
KRT8 KXD1 L2HGDH L3MBTL2 LAMP2 LAPTM5 LARP4 LASP1 LBH LCMT2 LCP1 LDB1 LDB3 LDHA LDLRAP1 LDOC1 LETM1 LIFR LIMD1 LIMK2 LMBR1 LMNA LNPEP LONRF2 LPAR3
LPCAT1 LPGAT1 LPIN2 LPL LRATD1 LRRC14 LRRC59 LRRC61 LSM14B LTBP1 LTBR LURAP1L LUZP1 LYPD3 LYVE1 MAD2L1 MAFB MAFF MAFG MAFK MAML1 MANF MAP1A MAP1B MAP1LC3A
MAP2K3 MAP3K2 MAP3K20 MAP3K7 MAPK1 MAPK6 MAPK8IP1 MAPRE1 MARCHF8 MARCKSL1 MAT2A MATCAP1 MAU2 MAX MAZ MBD3 MBP MBTPS1 MBTPS2 MCAM MCC MCCC1 MCM5 MECP2 MED19
MED22 MEF2C MEF2D MEN1 MESD MEST METAP2 METTL16 MEX3B MFAP3 MFN2 MFNG MFRP MGA MGAT1 MGLL MICALL1 MIDEAS MIEN1 MIGA1 MIGA2 MINK1 MKLN1 MKRN1 MLEC
MLLT11 MLX MLXIP MMP14 MMP15 MMP24 MMS22L MOBP MON2 MORF4L1 MORF4L2 MPZL2 MPZL3 MRFAP1 MRM2 MRPL37 MS4A1 MSI2 MSL2 MSL3 MSN MTCL2 MTERF4 MTMR1 MTMR2
MTMR3 MXD4 MYO1B MYO1C N4BP1 NAA40 NAAA NABP1 NACC1 NANOS1 NAP1L1 NAPA NAT14 NAV1 NBN NCAM1 NCAPD3 NCAPH2 NCBP3 NCK2 NCLN NCOA4 NCOA6 NCSTN NDEL1
NDST1 NEBL NECTIN1 NF2 NFASC NFAT5 NFE2L1 NFE2L2 NFIA NFIX NHSL3 NIBAN2 NID1 NIPA1 NIPA2 NIPBL NKIRAS2 NLGN2 NOL4L NOTCH1 NOVA2 NPLOC4 NR4A3 NR6A1 NRAS
NRBP2 NREP NRF1 NSD1 NSD2 NSD3 NUAK1 NUCB1 NUCKS1 NUDCD3 NUDT11 NUFIP2 NUP210 NUP43 NUP58 NXF1 NXPH4 OAS2 OAZ2 OCRL ODF2 OLA1 OLFM1 OLR1 OPHN1
ORC6 ORMDL3 OSBP2 OSBPL3 OTUB1 OTUD3 OTUD4 OTUD7B OTULIN P3H2 P3H3 PABPC3 PABPN1 PACS1 PAFAH1B2 PAK2 PAPPA PAQR4 PAQR8 PBRM1 PCDH1 PCDH19 PCGF3 PCGF5 PCSK9
PDE2A PDE4DIP PDK4 PDLIM5 PDLIM7 PDPK1 PEAK1 PEDS1-UBE2V1 PEG10 PELI1 PELI2 PEX2 PFDN1 PFKFB4 PFKL PFKM PGF PGPEP1 PHACTR2 PHC3 PHETA1 PHF6 PHLDA1 PHPT1 PI15
PIANP PICK1 PIGO PIK3C2A PIK3R3 PIP4K2B PIP4K2C PIP5K1A PISD PITPNA PITPNB PITPNM2 PKDCC PKIG PKN2 PKNOX1 PLA2G15 PLBD2 PLCG1 PLD3 PLEKHG5 PLEKHH1 PLEKHH3 PLOD2 PLSCR1
PLXNA2 PLXND1 PMAIP1 PMEPA1 PMF1 PMF1-BGLAP PNKD POC1B-GALNT4 PODXL POGK POGZ POLDIP3 POLR1F POM121 POM121C POMP PPIE PPIF PPIL2 PPM1F PPM1G PPME1 PPP1R14B PPP1R14C PPP1R1B
PPP1R3B PPP2R1B PPP2R5C PPP4R2 PPP4R3B PPP5C PPP6C PPP6R3 PRCC PREPL PRKAA1 PRKAB1 PRKAR2A PRKCI PRKDC PRLR PRMT5 PRNP PROCR PROSER1 PRPS2 PRR14L PRSS8 PRTG PSAP
PSENEN PSMB2 PSMD3 PSME3 PSME3IP1 PSMF1 PTAR1 PTBP1 PTBP2 PTBP3 PTCH1 PTEN PTGFRN PTMS PTP4A2 PTPA PTPN14 PTPN3 PTPRF PTPRJ PTPRS PTPRU PTTG1IP PXDN PXN
PYGB QKI QPRT QRICH1 QSOX1 QTRT2 R3HDM4 RAB11FIP5 RAB13 RAB14 RAB15 RAB23 RAB29 RAB35 RAB36 RAB3C RAB4B-EGLN2 RAB7A RAB8B RAC2 RAI14 RANBP1 RAP1B RAP1GAP2 RAPGEF1
RAPGEF2 RAPGEF5 RAPGEFL1 RARG RASGRF2 RASGRP1 RASSF5 RAVER1 RBBP5 RBM14 RBM6 RBPMS2 RC3H1 RC3H2 RCC2 RCE1 RCN2 RDX RELA REPS1 RER1 RERE RETREG2 RETREG3 REXO1
REXO2 RFC3 RGL1 RGS4 RGS7BP RHBDD2 RHOG RHOT2 RHPN2 RIMOC1 RIMS4 RMND5B RMP64 RNF10 RNF150 RNF185 RNF213 RNF217 RNF220 RNF34 RNF38 RNF43 ROBO4 ROCK2 RPL13A
RPL15 RPL28 RPP25 RPS28 RPS6KA2 RPS6KA3 RPUSD1 RPUSD3 RREB1 RSAD1 RTL10 RTL8A RTL8B RTL8C RUNX3 RXRA RYBP S100A10 S100A14 S100A16 S100A4 S1PR1 SAMD8 SARM1 SCAMP1
SCAMP3 SCARB1 SCN5A SCNN1A SDC1 SDC3 SDC4 SDR39U1 SEC14L1 SEC16A SEC22C SEC23IP SEC61A1 SECISBP2 SEH1L SELENOF SEMA4C SEMA6D SEMA7A SEPTIN10 SEPTIN11 SEPTIN6 SEPTIN9 SERBP1 SERF2
SERINC3 SERPINB8 SERPINE1 SESN2 SESN3 SESTD1 SETDB1 SF3B4 SFXN1 SFXN5 SGPL1 SGTA SH2B3 SH3PXD2A SH3PXD2B SHANK2 SHANK3 SHISA5 SIGIRR SIK2 SIN3A SIN3B SIRT7 SKI SLAMF6
SLBP SLC12A6 SLC1A2 SLC22A23 SLC22A9 SLC25A10 SLC25A17 SLC25A22 SLC25A29 SLC25A30 SLC2A1 SLC2A3 SLC2A8 SLC31A1 SLC35A3 SLC35A4 SLC35E1 SLC37A4 SLC38A1 SLC38A2 SLC39A13 SLC39A14 SLC44A1 SLC45A4 SLC67A2
SLC6A1 SLC6A6 SLC75A1 SLC7A1 SLC7A5 SLC9A1 SLC9A6 SMAD4 SMAP2 SMARCC2 SMARCD1 SMARCD3 SMC1A SMC3 SMCR8 SMG5 SMG6 SMG7 SMIM3 SMUG1 SMURF2 SNAP23 SNRPC SNRPN SNUPN
SNX11 SNX27 SNX9 SON SORT1 SPAAR SPATA2 SPATA33 SPINT2 SPOCK2 SPON2 SPRY1 SPTAN1 SQSTM1 SRCAP SRCIN1 SREBF1 SRF SRPRA SRPRB SRRM2 SRSF1 SRSF2 SRSF5 SSR2
SSRP1 ST7 STARD10 STC2 STIMATE STK24 STK35 STK39 STK4 STOM STRAP STRN STRN4 STX16 STX1B STX6 SUFU SUGP2 SUN1 SUPT16H SUSD1 SUSD6 SUV39H1 SV2A SYNGR1
SYNJ1 SYNPO SYT7 SYTL2 SYVN1 SZRD1 TACC3 TAF5L TAFAZZIN TAGAP TAGLN TAGLN2 TAOK2 TBC1D13 TBC1D14 TBC1D16 TBC1D24 TBC1D2B TBC1D5 TBCB TBCC TCF4 TEAD1 TEF TENT5A
TENT5C TERF2IP TEX261 TFCP2 TFG TFRC TGFBR1 TGFBR2 TGM2 TGOLN2 THBS1 THG1L THSD4 THUMPD1 THY1 TIAL1 TIE1 TIMM17B TLCD3A TLE3 TM9SF4 TMBIM1 TMBIM6 TMCO6 TMEM106C
TMEM107 TMEM109 TMEM120B TMEM127 TMEM132A TMEM138 TMEM167A TMEM167B TMEM18 TMEM184B TMEM201 TMEM258 TMEM59 TMPPE TMPRSS2 TMUB1 TNFAIP2 TNFRSF12A TNFRSF13C TNNT2 TNPO1 TNRC6A TNRC6B TNS1 TNS3
TOB2 TOLLIP TOMM22 TOMM34 TOR4A TP53BP2 TP53INP1 TP53INP2 TPI1 TPM3 TPPP TPRG1L TRAM1 TRAM2 TRAPPC10 TRIB1 TRIM23 TRIM25 TRIM37 TRIM41 TRIM59 TRIM65 TRPC4AP TRUB1 TRUB2
TSC22D1 TSPAN7 TSPYL1 TSPYL4 TSPYL5 TTC31 TTL TTLL5 TTYH3 TUB TUBB4A TXLNA TXLNG TXNDC5 TXNL1 TYRO3 UBA6 UBE2D2 UBE2E3 UBE2G2 UBE2H UBE2I UBE2R2 UBE2V1 UBE2Z
UBE3B UBE3C UBFD1 UBL4A UBTD2 UBXN2B UNG UNK UNKL UPF1 UQCR11 URB2 URGCP USF3 USP12 USP22 USP31 USP9X VAC14 VAMP2 VAMP3 VANGL2 VAPB VASH1 VAT1L
VAV2 VEZF1 VGLL4 VOPP1 VPS26A VPS26C VPS37B VPS4A WAC WAS WASF2 WASF3 WDFY1 WDFY3 WDR37 WDR4 WIPF2 WNK1 WNK2 WNT10B WSB1 WSB2 YAP1 YARS1 YES1
YIPF6 YKT6 YPEL2 YPEL3 YWHAB YWHAH YWHAQ YWHAZ ZBTB4 ZBTB43 ZBTB46 ZBTB7A ZBTB7B ZC3H4 ZC3H7B ZC3HAV1L ZDHHC22 ZFHX3 ZFP1 ZFP36 ZFP91 ZFPM1 ZFYVE21 ZHX2 ZKSCAN1
ZMIZ2 ZMYM3 ZMYND8 ZNF12 ZNF217 ZNF22 ZNF276 ZNF391 ZNF496 ZNF512B ZNF518A ZNF609 ZNF623 ZNF664 ZNF687 ZNF710 ZNF714 ZNF721 ZNF74 ZNF740 ZNRF3 ZSWIM1 ZXDC
